autosomal dominant nonsyndromic deafness 36
Mus musculus, Rat Genome Database disease ontology annotations

An autosomal dominant nonsyndromic deafness that is characterized by postlingual onset with flat or gently downsloping audioprofiles and has material basis in mutation in the TMC1 gene on chromosome 9q21.

Identifier: DOID:0110563
Synonyms: autosomal dominant deafness 36; autosomal dominant nonsyndromic hearing loss 36; DFNA36
Parent terms: is a autosomal dominant nonsyndromic deafness
Evidence codes: IAGP association of genotype and phenotype; ISO sequence orthology

Genes annotated directly (2):
- Ush2a (usherin): ISO from ClinVar
- Tmc1 (transmembrane channel-like gene family 1): IAGP from MouseDO; ISO from CTD; ISO from OMIM; 1 more
